TG(18:2(9Z,12Z)/18:4(6Z,9Z,12Z,15Z)/22:2(13Z,16Z))
Homo sapiens, Harmonizome dataset HMDB Metabolites of Enzymes

Link: http://www.hmdb.ca/metabolites/HMDB52761
Set type: metabolite
Association: protein-metabolite associations by manual literature curation
Measurement: association by literature curation

Genes (34):
APOE, DGAT1, CEL, CPT2, CD36, LPL, LIPA, MOGAT1, MOGAT3, SLC27A1, P4HB, APOA5, LIPC, APOC3, PNLIPRP1, PLB1, CETP, PNPLA3, DGAT2, CPT1B, PNLIPRP2, PNLIP, APOA1, MGLL, CES1,
LIPF, PNPLA4, CPT1A, MOGAT2, LIPE, APOA4, APOB, MTTP, LIPG
